# membrane hyperpolarization (GO:0060081)

Organism: Mus musculus
Source: miEAA, GO Annotations indirect mature

microRNAs (27):
mmu-miR-181a-5p, mmu-miR-204-5p, mmu-miR-882, mmu-miR-149-5p, mmu-miR-541-5p, mmu-miR-211-5p, mmu-miR-26a-5p, mmu-miR-15a-5p, mmu-miR-1955-3p, mmu-let-7b-5p, mmu-miR-3473a, mmu-miR-1195, mmu-miR-34b-5p, mmu-miR-19b-3p, mmu-miR-1199-5p, mmu-miR-376c-3p, mmu-miR-679-3p, mmu-miR-343, mmu-miR-3089-5p, mmu-miR-7b-5p, mmu-miR-1896, mmu-miR-185-5p, mmu-miR-1943-5p, mmu-miR-1931, mmu-miR-425-5p,
mmu-miR-223-3p, mmu-miR-804
